# Kinome_203

Organism: Homo sapiens
Source: DSigDB
Evidence: kinase inhibitor profiling, Roche panel

Targets (8):
- CDK9 (cyclin dependent kinase 9): Ki 3.16228 nM
- PRKD3 (protein kinase D3): Ki 5.01187 nM
- FLT3 (fms related receptor tyrosine kinase 3): Ki 10.0 nM
- MINK1 (misshapen like kinase 1): Ki 6.30957 nM
- CDK5 (cyclin dependent kinase 5): Ki 6.30957 nM
- MAP4K4 (mitogen-activated protein kinase kinase kinase kinase 4): Ki 12.5893 nM
- DYRK1A (dual specificity tyrosine phosphorylation regulated kinase 1A): Ki 2.51189 nM
- CDC7 (cell division cycle 7): Ki 0.158489 nM
